GO term: proton-transporting two-sector ATPase complex
Species: Arabidopsis thaliana
Database: Gene Ontology annotations
Description: A large protein complex that catalyzes the synthesis or hydrolysis of ATP by a rotational mechanism, coupled to the transport of protons across a membrane. The complex comprises a membrane sector (F0, V0, or A0) that carries out proton transport and a cytoplasmic compartment sector (F1, V1, or A1) that catalyzes ATP synthesis or hydrolysis. Two major types have been characterized: V-type ATPases couple ATP hydrolysis to the transport of protons across a concentration gradient, whereas F-type ATPases, also known as ATP synthases, normally run in the reverse direction to utilize energy from a proton concentration or electrochemical gradient to synthesize ATP. A third type, A-type ATPases have been found in archaea, and are closely related to eukaryotic V-type ATPases but are reversible.
Identifier: GO:0016469
Synonyms: hydrogen-transporting two-sector ATPase complex
Parent terms: is a membrane protein complex
Child terms with annotated genes: proton-transporting V-type ATPase complex (29); proton-transporting two-sector ATPase complex, proton-transporting domain (17); proton-transporting two-sector ATPase complex, catalytic domain (13); proton-transporting ATP synthase complex (34)
Aspect: cellular component
Evidence codes: ISS sequence or structural similarity

Genes annotated directly (1):
- VMA10 (vacuolar membrane ATPase 10): part of, ISS PMID:11004467

Further genes annotated to more specific terms (62):
AT5G55290 atpI AT1G51650 AT2G07741 VHA-A2 MGP1 AT3G42050 AT4G26210 PDE334 TUF AT4G30010 AT4G02620 AVA-P2 AT2G25610 AT3G58730 atpE ATPC1 ATP5 atpH AT1G20770 AT5G08670 ATP6-1 VHA-E3 AT3G28715 AT5G59613
VAB2 ATPQ VATG3 ATP3 atp8 AVA-P4 atpF DET3 AT4G29480 atp1 ATPC2 VAG2 AT5G47030 AT4G32530 VHA-E2 AT2G07707 atp9 VAB3 AT4G26710 VAB1 AT2G16510 AT2G19680 atp6-2 VHA-A atpB
AVA-P1 VHA-C3 AT2G07698 AT3G28710 VHA-A3 AT3G46430 AT5G08690 AtMg00040 ATP4 atpA AT5G08680 VHA-A1
